microRNA set: response to cyclosporin A (GO:1905237)
Species: Rattus norvegicus
Database: miEAA, GO Annotations indirect mature

microRNAs (2):
rno-miR-190a-5p rno-miR-27b-3p
